Organism: Homo sapiens
Source: Harmonizome
Protein domains predicted for gene products based on sequence similarity to known domain signatures

Branched-chain amino acid aminotransferase II: BCAT1, BCAT2
L-asparaginase, N-terminal: ASPG
Alpha-N-acetylglucosaminidase, tim-barrel domain: NAGLU
Domain of unknown function DUF2435: TANGO6
Zinc finger, DPH-type: DNAJC24, DPH3, DPH3P1
GATS-like family: CASTOR3P, CASTOR2, CASTOR1
Matrix metalloproteinase-23: MMP23B
Ribosomal protein L32e, conserved site: RPL32
Ribosomal protein S28e: RPS28
2Fe-2S ferredoxin-type domain: AOX1, FDX1, FDX2, NDUFS1, SDHB, XDH
Uncharacterised protein family UPF0552: ARPIN
Dishevelled-3: DVL3
Schlafen-like protein 1: SLFNL1
Asparaginase/glutaminase, active site 2: ASPG
Nucleoporin, Nup133/Nup155-like, N-terminal: NUP133, NUP155
Endonuclease III, iron-sulphur binding site: MUTYH
Actin-related protein 6: ACTR6
Voltage-dependent anion-selective channel protein 2: VDAC2
NADH:ubiquinone/plastoquinone oxidoreductase, chain 6: MT-ND6
Proliferating cell nuclear antigen, PCNA, N-terminal: PCNA
Interleukin-19: IL19
Cyclase-associated protein CAP/septum formation inhibitor MinC, C-terminal: CAP1, CAP2, RP2, TBCC, TBCCD1
Type IIA DNA topoisomerase subunit A, alpha-helical domain: TOP2A, TOP2B
Myristoyl-CoA:protein N-myristoyltransferase, N-terminal: NMT1, NMT2
Inosine-5'-monophosphate dehydrogenase: IMPDH1, IMPDH2
Activator of Hsp90 ATPase homologue 1-like: AHSA1
Vacuolar protein sorting-associate protein Vta1/Callose synthase, N-terminal domain: VTA1
Protein phosphatase 1 binding domain: CDCA2, MKI67
CTF transcription factor/nuclear factor 1, conserved site: NFIA, NFIB, NFIC, NFIX
Estrogen receptor beta/gamma: ESR2

Collection: InterPro Predicted Protein Domain Annotations
